Organism: Dictyostelium discoideum
Source: Gene Ontology annotations
Aspect: cellular component
Evidence codes: IBA biological aspect of ancestor

Genes annotated directly (1):
- DDB_G0286137 (hypothetical protein): part of, IBA

GO term: BLOC-3 complex
A protein complex required for the biogenesis of specialized organelles of the endosomal-lysosomal system, such as melanosomes and platelet dense granules. The human complex contains the Hps1 and Hps4 proteins.
Identifier: GO:0031085
Parent terms: is a BLOC complex
